microRNA set: DGAT2L6
Species: Homo sapiens
Database: miEAA, miRTarBase mature

microRNAs (13):
- hsa-miR-548au-3p
- hsa-miR-4474-3p
- hsa-miR-3688-5p
- hsa-miR-34c-5p
- hsa-miR-651-3p
- hsa-miR-891a-3p
- hsa-miR-449b-5p
- hsa-miR-382-5p
- hsa-miR-449a
- hsa-miR-6814-5p
- hsa-miR-7108-5p
- hsa-miR-34a-5p
- hsa-miR-584-3p
